# junb

Organism: Homo sapiens
Source: Harmonizome dataset GeneRIF Biological Term Annotations
Set type: biological term
Association: gene-biological term associations from literature-supported statements describing functions of genes
Measurement: association by literature curation

jun B proto-oncogene.  (NCBI Entrez Gene Database, 3726)

Genes (43):
- ADORA2B (adenosine A2b receptor)
- AIFM1 (apoptosis inducing factor mitochondria associated 1)
- ALK (ALK receptor tyrosine kinase)
- BRCA1 (BRCA1 DNA repair associated)
- CARD11 (caspase recruitment domain family member 11)
- CCNA2 (cyclin A2)
- CD82 (CD82 molecule)
- CDH13 (cadherin 13)
- CEBPA (CCAAT enhancer binding protein alpha)
- DNMT1 (DNA methyltransferase 1)
- EGR1 (early growth response 1)
- EZH2 (enhancer of zeste 2 polycomb repressive complex 2 subunit)
- FBXW7 (F-box and WD repeat domain containing 7)
- FGF2 (fibroblast growth factor 2)
- FOS (Fos proto-oncogene, AP-1 transcription factor subunit)
- FOSL1 (FOS like 1, AP-1 transcription factor subunit)
- GSK3B (glycogen synthase kinase 3 beta)
- GZMB (granzyme B)
- HGF (hepatocyte growth factor)
- HMOX1 (heme oxygenase 1)
- HRAS (HRas proto-oncogene, GTPase)
- ID1 (inhibitor of DNA binding 1)
- IGFBP3 (insulin like growth factor binding protein 3)
- IVL (involucrin)
- JAK2 (Janus kinase 2)
- JUN (Jun proto-oncogene, AP-1 transcription factor subunit)
- JUNB (JunB proto-oncogene, AP-1 transcription factor subunit)
- JUND (JunD proto-oncogene, AP-1 transcription factor subunit)
- KAT2B (lysine acetyltransferase 2B)
- MAPK14 (mitogen-activated protein kinase 14)
- MMP9 (matrix metallopeptidase 9)
- NELFE (negative elongation factor complex member E)
- NFKB1 (nuclear factor kappa B subunit 1)
- NOS2 (nitric oxide synthase 2)
- NOS3 (nitric oxide synthase 3)
- NOTCH2 (notch receptor 2)
- NPM1 (nucleophosmin 1)
- PRKCD (protein kinase C delta)
- S100A14 (S100 calcium binding protein A14)
- TNFRSF8 (TNF receptor superfamily member 8)
- TP53 (tumor protein p53)
- VHL (von Hippel-Lindau tumor suppressor)
- WWP1 (WW domain containing E3 ubiquitin protein ligase 1)
